Transcription factor: ZNF254 (zinc finger protein 254)
Species: Homo sapiens
Database: ChEA3 tissue library, cervix
Content: genes co-expressed with the factor in samples of this tissue

Co-expressed genes (300):
TMEM98, TRHDE, TRO, MMP16, ADGRL3, PTPRD, TMEM200C, UBE2Q2, KCNMA1, CYP2U1, GASK1B, NRP1, PGM5, PPFIA2, PIP4P2, ZNF32, MAP9, JAZF1, C1QTNF7, PEG3, ARHGAP20, AC011043.1, RP11-566K19.5, SCN2A, ZNF135,
RASGRF2, STON1-GTF2A1L, TUBA1A, FOXN3, SNCAIP, KLF17P2, ZNF404, RUNX1T1, DCHS1, TMEM26, ANKRD35, ERICH2, SGCD, CCDC80, SHC3, SMO, HTR2A, IRAG1, TMEM132B, TSLP, CCDC85A, ZNF43, TSPAN11, SOX5, GNG2,
L3MBTL3, SEPTIN2, CTD-2331H12.5, ROCK1, ARHGEF25, SYT9, MRGPRF, NRP2, PPP1R3B, IDS, RASL12, STX18, CTTNBP2NL, STARD13, SEMA5A, TSPYL5, ZNF649, MAPK10, MRPS6, GRIA3, LTBP2, IL6ST, LAMA2, PRR16, DIP2C,
PABPC5, ARMH4, RMDN2, IRS4, FGF10, GOLM2, LRRC32, LRFN5, AF001550.9, SNX18, EHBP1, MTURN, BAALC, RP11-611L7.2, PDZRN3, XYLT1, MEGF10, OAZ2, MYLK, DAAM2, PRLR, KDR, JCAD, PCDHGA4, KCNJ8,
NXPH3, MOCS1, LARGE1, NXF4, RP11-632K20.2, PTPN21, HPSE2, RAB18, DPY19L4, MAP6, RP11-815J4.6, TTLL1, LDB2, SALL2, CACNA1C, HSD17B6, FRZB, SALL1, PLXNA4, ZEB1, CYYR1, DPT, GOLGA8VP, CADPS2, AC010091.1,
CREB1, SCN3A, HAND2, HDX, ITGBL1, SCN9A, KALRN, CNTN4, PODN, C21orf91, CYS1, ZFTA, ZNF300P1, ZNF845, RP11-578F21.10, WASHC2C, DDIT4L, HOXA10, SGMS2, ZNF256, PCDHGA2, GAS6, THSD7A, SFRP4, NCK2,
ST13, ESR1, SERTM2, HYDIN2, PNMA8B, SLC1A7, ERMAP, NDN, LCNL1, AMD1P1, HOXA9, NR2F2, EVC2, TRPA1, ABCA9, CSNK1A1, TEK, RP11-248C1.3, TTC3P1, EPHB6, CCDC39, ZNF322, ZNF22, FAM228A, TMF1,
ZNF137P, ZNF606, TBC1D2B, MFAP5, RP11-255H23.2, ADCY4, IL17B, CPEB2, RNF185, SULF1, RP3-393P12.1, EDNRA, CGNL1, CRISPLD1, SSPN, CDK14, VCAN, APBA1, RAI2, GPRASP1, GPR137B, SLC5A9, RSPO1, S1PR1, ZNF420,
SMIM14, ZNF454, TMEM132D, ALDOB, ZRANB1, SH3BGRL2, CEP170, MICU3, ADGRL4, GDF7, NEFL, ZFP90, FMOD, CLIC4, PPP3CC, PRKG1, PCDHGA9, AC112198.1, SLC9A9, FSIP1, ZNF853, PIWIL4, TSHZ3, C3orf38, BACE1,
C12orf75, ABCB4, RNASE4, CBR3, GET1, BTNL2, RNF144A, AKTIP, ARMCX4, ZNF625, PDGFRB, CACNA1H, TRIL, ZNF140, P2RY1, TMEM229A, LARP6, AKT3, YTHDF3, ZNF423, ATOSA, PRDM2, XPNPEP2, FAT3, PCDHB5,
ARMCX3, NFASC, DKK3, ASXL3, OLFML3, AC027612.6, RNF11, RP11-15H20.8, CSRNP3, TCEAL3, IQSEC3, EBPL, CCDC181, RAMP2, CHL1, EHD3, PDPN, ZNF569, BDKRB2, CLVS2, CUL5, MBL1P, OR1H1P, ZNF25, CDC42EP3,
FRMD4A, ZNF354C, LOXL1, TMEM128, ARL2BP, RP11-136C24.3, SNRPCP3, FAM90A26, CPO, ZSCAN23, PCDHGA3, RP11-494K3.2, PLPP4, ALDH1A2, ZNF468, SFRP1, ANTXR2, PLA2R1, INTS12, DPP4, MYO1D, VIM, ZNF275, SEC22B, ATE1OSP
